Organism: Homo sapiens
Source: miEAA, GO Annotations indirect mature

microRNAs (87):
hsa-miR-519b-3p, hsa-miR-6844, hsa-miR-302c-5p, hsa-miR-374b-3p, hsa-miR-130b-3p, hsa-miR-19a-3p, hsa-miR-4735-5p, hsa-miR-6501-3p, hsa-miR-323a-3p, hsa-miR-298, hsa-miR-17-5p, hsa-miR-135a-3p, hsa-miR-6750-5p, hsa-miR-219a-1-3p, hsa-miR-576-5p, hsa-miR-29c-3p, hsa-miR-20b-5p, hsa-miR-526b-3p, hsa-miR-9500, hsa-miR-106a-5p, hsa-miR-519c-3p, hsa-miR-4524a-5p, hsa-miR-24-3p, hsa-miR-548aw, hsa-miR-5002-3p,
hsa-miR-6822-5p, hsa-miR-4528, hsa-miR-6504-3p, hsa-miR-3923, hsa-miR-125a-3p, hsa-miR-186-3p, hsa-miR-4524b-5p, hsa-miR-624-5p, hsa-miR-548g-5p, hsa-miR-2116-3p, hsa-miR-103a-2-5p, hsa-miR-532-3p, hsa-miR-3666, hsa-miR-4713-5p, hsa-miR-8059, hsa-miR-181a-5p, hsa-miR-301a-3p, hsa-miR-656-3p, hsa-miR-150-5p, hsa-miR-519d-3p, hsa-miR-548f-5p, hsa-miR-29a-3p, hsa-miR-4437, hsa-miR-19b-3p, hsa-miR-301b-3p,
hsa-miR-4295, hsa-miR-519a-3p, hsa-miR-3977, hsa-miR-302f, hsa-miR-4642, hsa-miR-6715b-3p, hsa-miR-548aj-5p, hsa-miR-548x-5p, hsa-miR-4471, hsa-miR-8065, hsa-miR-124-3p, hsa-miR-4786-5p, hsa-miR-130a-3p, hsa-miR-1468-3p, hsa-miR-571, hsa-miR-4275, hsa-miR-1236-5p, hsa-miR-4715-5p, hsa-miR-454-3p, hsa-miR-4797-5p, hsa-miR-629-3p, hsa-miR-5584-5p, hsa-miR-4433b-3p, hsa-miR-3663-3p, hsa-miR-335-5p,
hsa-miR-759, hsa-miR-4674, hsa-miR-6885-3p, hsa-miR-769-5p, hsa-miR-29b-3p, hsa-miR-548az-5p, hsa-miR-106b-5p, hsa-miR-3143, hsa-miR-6867-3p, hsa-miR-93-5p, hsa-miR-20a-5p, hsa-miR-548t-5p

microRNA set: ERBB2-ERBB4 signaling pathway (GO:0038135)
